# MFSD4

Organism: Homo sapiens
Source: miEAA, NPInter mature

microRNAs (76):
- hsa-miR-7-2-3p
- hsa-miR-377-3p
- hsa-miR-31-3p
- hsa-miR-197-3p
- hsa-miR-520f-3p
- hsa-miR-200c-3p
- hsa-miR-374c-5p
- hsa-miR-518c-3p
- hsa-miR-429
- hsa-miR-487a-3p
- hsa-miR-199a-5p
- hsa-miR-15b-3p
- hsa-miR-569
- hsa-miR-4251
- hsa-miR-22-3p
- hsa-miR-493-5p
- hsa-miR-599
- hsa-miR-875-3p
- hsa-miR-18b-3p
- hsa-miR-1294
- hsa-miR-125b-1-3p
- hsa-miR-409-3p
- hsa-miR-338-3p
- hsa-miR-200b-5p
- hsa-miR-199b-5p
- hsa-miR-18a-3p
- hsa-miR-98-5p
- hsa-miR-2053
- hsa-miR-873-5p
- hsa-miR-339-3p
- hsa-miR-15a-3p
- hsa-miR-3145-3p
- hsa-miR-125a-3p
- hsa-miR-7-1-3p
- hsa-miR-29b-2-5p
- hsa-miR-16-1-3p
- hsa-miR-4500
- hsa-miR-548t-5p
- hsa-miR-195-3p
- hsa-miR-4458
- hsa-miR-509-3-5p
- hsa-miR-183-3p
- hsa-miR-424-3p
- hsa-miR-493-3p
- hsa-miR-655-3p
- hsa-miR-154-3p
- hsa-miR-1184
- hsa-miR-302d-3p
- hsa-miR-3117-3p
- hsa-miR-4271
- hsa-miR-29a-3p
- hsa-miR-3128
- hsa-miR-578
- hsa-miR-93-3p
- hsa-miR-1202
- hsa-miR-130b-3p
- hsa-miR-330-3p
- hsa-miR-320e
- hsa-miR-3065-3p
- hsa-miR-34c-3p
- hsa-miR-3116
- hsa-miR-568
- hsa-miR-1260b
- hsa-miR-485-3p
- hsa-miR-3152-3p
- hsa-miR-497-3p
- hsa-miR-526b-3p
- hsa-miR-326
- hsa-miR-532-3p
- hsa-miR-1231
- hsa-miR-29c-3p
- hsa-miR-27b-3p
- hsa-miR-3169
- hsa-miR-509-3p
- hsa-miR-145-3p
- hsa-miR-4316
